# tail precursor cell

Organism: Caenorhabditis elegans
Source: WormBase anatomy annotations

Tail lateral ectoblasts that give rise to neurons, hypodermis and glial lineages. While initially identical, after the L2 lethargus the T cell lineages become markedly different between males and hermaphrodites helping to provide the sexually dimorphic tail structures found in males.

Genes expressed here (8):
- tlp-1 (Zinc finger protein tlp-1): WBPaper00040473 | enriched, WBPaper00061340
- let-526 (ARID domain-containing protein): WBPaper00040473
- egl-43 (Zinc finger protein egl-43): WBPaper00003422
- nhr-25 (Nuclear hormone receptor family member nhr-25): WBPaper00035069 | enriched, WBPaper00061340
- alr-1 (Homeobox ARX homolog alr-1): WBPaper00026656
- psa-3 (Transcriptional coregulator psa-3): WBPaper00040473 | enriched, WBPaper00061340
- pbrm-1 (Bromo domain-containing protein;HMG box domain-containing protein): WBPaper00040473
- ceh-20 (Homeobox protein ceh-20): WBPaper00027741

Genes expressed here: enriched, WBPaper00061340 (297):
acr-7, igcm-3, dhs-5, lrp-1, nhr-141, abts-4, fbxa-115, BAH-4, nhr-129, cblc-1, serp-1.1, C54E4.12, aakg-5, F53B3.5, K11D12.7, Y41D4B.14, elt-1, trap-3, Y37A1A.4, F23F1.4, M02H5.8, F21G4.1, Y22D7AL.6, tyr-2, dpy-14,
F55A11.6, F37A4.4, M05D6.5, F31A3.5, C01H6.8, C29E4.15, mig-22, ret-1, tmem-39, crn-6, F42H10.6, fbxc-52, pde-3, T20F10.2, K11D12.11, smoc-1, nhr-94, W03B1.3, cyp-33A1, nhr-150, C31G12.1, add-1, frm-5.1, srlf-1, nhr-34,
hch-1, Y47D9A.1, C01G6.3, trap-2, DC2.5, nhr-43, mom-2, lin-1, cutl-18, mdt-15, fkb-7, tram-1, T05H4.11, col-43, F55C9.5, aagr-4, dsl-3, F54D5.7, fbxc-21, lin-26, mlc-7, sym-2, dao-3, inx-5, Y51A2D.21,
cdr-7, dhs-27, nhr-62, nhr-61, txdc-12.1, fasn-1, K01A2.5, F33H2.8, F44A6.3, R119.5, noah-1, R53.5, gfat-1, T23B3.2, nhr-164, F56C11.5, cpg-24, php-3, bus-22, wts-1, lin-18, Y37E3.30, col-174, fbxa-139, dpy-17,
mtrr-1, W09D6.5, tsn-1, rml-5, F28G4.2, bro-1, alh-10, F55C9.3, yap-1, Y67D8C.9, slc-25A21, fbxb-82, R03A10.5, sma-1, pod-2, T09F5.1, gpa-12, tmyb-1, bus-17, F07G6.10, F02E9.7, fip-1, srd-1, R05D3.9, vem-1,
srh-33, ZK1053.4, uroc-1, frm-7, B0391.14, ref-1, rml-4, H12D21.10, sth-1, cpin-1, nhr-137, mboa-3, fkb-3, F32H2.6, srh-217, F37C4.4, dpy-10, alh-3, sqt-3, srw-85, cpn-2, dpy-11, C47E12.13, cutl-2, cpg-20,
afmd-1, ZK512.1, F35C11.5, T04G9.7, subs-4, lact-8, glr-4, F38B6.4, blmp-1, akap-1, F18A11.2, C17G1.5, nhr-4, dhs-8, tyr-4, K08E3.2, dlg-1, bath-10, npr-11, R10E12.2, ZK1240.3, nhr-5, clp-4, F44A6.5, sec-61.A,
ifbp-1, C44C1.1, afmd-2, amdh-1, cogc-6, set-10, fbxb-101, Y53F4B.39, srf-5, F54C9.14, fbxo-11.2, T05E12.8, ntl-2.2, erp-44.2, taap-1, clc-7, Y43F8B.9, plr-1, F07G6.8, nhr-218, cht-1, nhr-179, ceh-16, nhr-127, idh-1,
igdb-3, fah-1, ahcy-1, pdi-2, T04G9.4, far-5, pes-5, C06E2.9, mec-8, mdl-1, ham-2, F28C6.10, rig-1, nob-1, K07E3.4, swm-1, fbn-1, K09G1.1, Y113G7B.28, W04H10.6, scd-1, mnr-1, nhr-23, C09F9.2, gst-20,
ncx-3, gtnt-31, ugt-60, B0361.9, sams-1, txdc-12.2, ZC190.4, erd-2.1, T20D4.19, nhr-163, R03H10.2, Y65A5A.1, mltn-7, Y38C1AB.5, amx-2, mlt-11, C05C8.7, rml-3, cpt-1, nstp-10, inx-13, let-653, cnnm-4, nac-2, W08F4.13,
dpy-18, sym-1, srf-2, jac-1, erm-1, cyp-13A6, ZK354.3, C24H10.3, ceeh-1, nhr-168, perm-5, wrt-10, C25E10.12, F55A11.7, nhr-32, nhr-270, noah-2, let-4, fln-2, nhr-152, Y6D1A.2, cpd-1, fbxa-52, lbp-9, ctg-1,
gtnt-13, pry-1, lbp-5, nhr-139, nsy-4, aco-1, gtnt-44, mig-14, frpr-7, F45E1.4, cyp-13A2, fbxa-16, nhr-46, lea-1, qdpr-1, kqt-1, R148.5, cutl-25, inx-12, nmy-1, nhr-140, B0554.7

Further genes annotated to more specific terms (18):
- dpy-22 (Mediator of RNA polymerase II transcription subunit 12)
- C50F7.5 (Basic proline-rich protein)
- peb-1 (FLYWCH-type zinc finger-containing protein peb-1)
- mab-5 (Homeobox protein mab-5)
- rbm-26 (C3H1-type domain-containing protein;RRM domain-containing protein)
- lin-14 (Protein lin-14)
- ceh-41 (Homeobox domain-containing protein)
- myrf-2 (Myelin regulatory factor homolog 2, N-terminal)
- zip-8 (bZIP transcription factor 8)
- pax-3 (Paired box protein 3 homolog)
- egl-18 (Putative transcription factor egl-18)
- pak-1 (Serine/threonine-protein kinase pak-1)
- tcl-2 (T-cell defective protein 2)
- lin-17 (Frizzled-4)
- cye-1 (G1/S-specific cyclin-E)
- pop-1 (Protein pop-1)
- let-19 (Mediator of RNA polymerase II transcription subunit 13)
- cdh-3 (Cadherin-3)

Identifier: WBbt:0008409
Parent terms: is a blast cell
Child terms with annotated genes: TR (18); TL (23)
